Organism: Macaca mulatta
Source: Gene Ontology annotations
Aspect: molecular function
Evidence codes: IEA electronic annotation

Genes annotated directly (1):
- PDE3A (phosphodiesterase 3A): enables, IEA

GO term: estrogen binding
Binding to an estrogen.
Identifier: GO:0099130
Parent terms: is a hormone binding
